lung adenocarcinoma
Homo sapiens, Rat Genome Database disease ontology annotations

A lung non-small cell carcinoma that derives from epithelial cells of glandular origin.

Identifier: DOID:3910
Synonyms: adenocarcinoma of lung; bronchogenic lung adenocarcinoma; LUAD; nonsmall cell adenocarcinoma; non-small cell lung adenocarcinoma; PADC
Parent terms: is a adenocarcinoma; is a lung non-small cell carcinoma
Child terms with annotated genes: bronchiolo-alveolar adenocarcinoma (14)
Evidence codes: EXP inferred from experiment; HEP high-throughput expression pattern; IAGP association of genotype and phenotype; IDA direct assay; IEP expression pattern; IGI genetic interaction; IMP mutant phenotype; ISO sequence orthology

Genes annotated directly (346):
- ATP5PD: EXP from CTD PMID:19381893
- XRCC1: severity, IAGP PMID:20003463 | susceptibility, IAGP PMID:11104903
- NOP56: EXP from CTD PMID:27602772
- CADM1: ISO PMID:16814249
- POLD1: exacerbates, HEP PMID:33442399
- MAP2K7: exacerbates, IMP PMID:34236045
- ADAM19: IAGP from ClinVar PMID:27993330
- GSDMD: IEP PMID:36505798
- ABCE1: severity, IEP PMID:18788636
- SLC67A1: IAGP from ClinVar PMID:27993330 | disease progression, IEP PMID:32726996
- DPT: severity, IEP PMID:34517527
- TGFB2: IAGP from ClinVar PMID:27993330
- EIF2B5: EXP from CTD PMID:24366584
- IPO4: EXP from CTD PMID:27602772
- CD44: IEP PMID:18091389 | disease progression, IEP PMID:29537891
- JMJD6: disease progression, IEP PMID:41320721
- FGF9: HEP PMID:19296538; HEP PMID:19358281 | disease progression, IEP PMID:20464547
- SNORD22: EXP from CTD PMID:27602772
- HK1: EXP from CTD PMID:27602772
- MRPL12: EXP from CTD PMID:27602772
- FUBP1: IEP PMID:32481602
- SLC4A4: EXP from CTD PMID:27602772
- GSDMC: IEP PMID:36505798 | severity, IEP PMID:36505798
- GSDME: severity, IEP PMID:36505798
- ALDOA: EXP from CTD PMID:19381893
- FOXP4: IAGP from ClinVar PMID:27993330
- LDHA: EXP from CTD PMID:27602772
- FBL (fibrillarin rRNA 2'-O-methyltransferase): EXP from CTD PMID:27602772
- IRAK3: HEP PMID:21278795
- SPOP: IEP PMID:31105033 | ameliorates, IMP PMID:30607139
- ERGIC3 (ERGIC and golgi 3): ameliorates, ISO PMID:27588471 | disease progression, IEP PMID:23374247
- IREB2: IAGP from ClinVar PMID:27993330
- AKR1A1: disease progression, IEP PMID:30727821
- PITX2: IAGP from ClinVar PMID:27993330
- APOC3: IEP PMID:19322776
- RB1: IAGP from ClinVar PMID:27993330
- GAR1: EXP from CTD PMID:27602772
- MNX1-AS1: EXP from CTD PMID:28114269
- NLRP3: IAGP from ClinVar PMID:27993330
- EMX2: exacerbates, IEP PMID:21726823
- CMTR2: EXP from CTD PMID:27158780
- HSPB1: EXP from CTD PMID:19381893
- APOA1: EXP from CTD PMID:19381893
- NUDT21: EXP from CTD PMID:27602772
- MUC4: disease progression, IEP PMID:17126950
- RAC1: ameliorates, ISO PMID:32366477 | exacerbates, HEP PMID:31779616
- RRM1 (ribonucleotide reductase catalytic subunit M1): EXP from CTD PMID:27602772
- AZGP1: IEP PMID:17724461
- DOT1L: EXP from CTD PMID:27158780
- FGF18: HEP PMID:19296538
- TPI1: EXP from CTD PMID:27602772
- EGF: IAGP PMID:26625757
- CHRNA5: IAGP PMID:19223495; IAGP from ClinVar PMID:27993330; IEP PMID:20124469; 1 more | disease progression, IAGP PMID:19577767 | susceptibility, IAGP PMID:20554942; IAGP PMID:23314339
- ALK: EXP from CTD PMID:20979469; IAGP from ClinVar PMID:27993330
- GSDMB: IEP PMID:36505798; IEP PMID:37462807 | severity, IEP PMID:36505798
- SMARCC1 (SWI/SNF related BAF chromatin remodeling complex subunit C1): EXP from CTD PMID:27602772
- SLC7A5: disease progression, IEP PMID:19171406; IEP PMID:26279756
- CCT5: EXP from CTD PMID:27602772
- SRC: severity, IEP PMID:12826049
- KCNJ4: EXP from CTD PMID:30512237
- SDC1: IEP PMID:23374247
- AHR: EXP from CTD PMID:12597446
- MICA: severity, IEP PMID:35780757
- CYP2A13: EXP from CTD PMID:18669584
- CHRNB4: IDA PMID:22945651; IEP PMID:20124469
- HNRNPA1: EXP from CTD PMID:27602772
- GNPNAT1: EXP from CTD PMID:27602772
- EP300: EXP from CTD PMID:27158780
- ERBB3: disease progression, IAGP PMID:26824984
- ADAM28: IEP PMID:29882245 | disease progression, IMP PMID:30190423 | exacerbates, IMP PMID:26800504 | treatment, IEP PMID:20112342
- MAP3K8: exacerbates, ISO PMID:23533274
- ERCC1: EXP from CTD PMID:21327329
- ALOX12B: EXP from CTD PMID:30258081
- RRS1 (regulator of ribosome synthesis 1): EXP from CTD PMID:27602772
- SLC4A7: EXP from CTD PMID:27602772
- SOX4: IEP PMID:29882245
- SNRPE: severity, IEP PMID:22876301
- GOLM1: EXP from CTD PMID:27602772
- SNRPG: EXP from CTD PMID:27602772
- TP63: EXP from CTD PMID:24880342
- ITGAD: severity, IEP PMID:34517527
- LRP1B: disease progression, IAGP PMID:18948947
- ALX4: disease progression, IDA PMID:18978557
- FOXA1: EXP from CTD PMID:34254728; IEP PMID:12234996; IEP PMID:29072684
- MRPS5 (mitochondrial ribosomal protein S5): EXP from CTD PMID:27602772
- SLC1A5: disease progression, IEP PMID:26279756
- SATB1: EXP from CTD PMID:27602772
- MCL1: severity, IEP PMID:31200834 | treatment, IMP PMID:31200834
- PSAT1: EXP from CTD PMID:27602772
- MEOX1: EXP from CTD PMID:34837450
- HTRA1: disease progression, IMP PMID:24356998
- MIR3662: disease progression, IEP PMID:28964576
- GAPDH: EXP from CTD PMID:27602772
- BIRC5: ameliorates, HEP PMID:31964418 | disease progression, HEP PMID:31964418
- CYP1B1: HEP PMID:19358281
- AHCY: EXP from CTD PMID:27602772
- ALDH18A1: EXP from CTD PMID:27602772
- CDK6: IEP PMID:10574260
- RCL1: EXP from CTD PMID:27602772
- MIR3529: EXP from CTD PMID:34254728
- IKZF1: ameliorates, HEP PMID:33738286 | exacerbates, IEP PMID:32787735
- NAIP (NLR family apoptosis inhibitory protein): ameliorates, HEP PMID:31964418
- SNRPB: severity, IEP PMID:22876301
- NOP58: EXP from CTD PMID:27602772
- RARB: IDA PMID:26695082
- XPC: EXP from CTD PMID:21327329 | disease progression, IEP PMID:17508409 | treatment, IEP PMID:21327329
- OGG1: EXP from CTD PMID:23951099
- SUCLG2: EXP from CTD PMID:27602772
- APC: IAGP from ClinVar PMID:27993330
- FOXP1: ISO PMID:16023287
- RIN3: IAGP from ClinVar PMID:27993330
- IDH2 (isocitrate dehydrogenase (NADP(+)) 2): IEP PMID:30128035 | severity, IEP PMID:29465809
- E2F3: IEP PMID:16938365
- LRRC56: IAGP from ClinVar PMID:11150980
- BTK: exacerbates, IEP PMID:32351880 | susceptibility, HEP PMID:31803536
- CD163: IAGP from ClinVar PMID:27993330
- MLH1: IAGP from ClinVar PMID:27993330
- ALB: EXP from CTD PMID:19381893
- MIR154: IEP PMID:25386559
- MS4A1: EXP from CTD PMID:22514692
- FAS: IEP PMID:29254206
- ERCC6: IEP PMID:31615563
- GPI: ISO from CTD PMID:27602772
- PPP3CA: EXP from CTD PMID:27158780
- KRAS: EXP from CTD PMID:22071784; IAGP PMID:11745231
- UBR5: ameliorates, IMP PMID:32867711
- ALOX5: EXP from CTD PMID:30258081
- PRNP: severity, IEP PMID:39972491
- EIF2B4: EXP from CTD PMID:24366584
- PRDM1: exacerbates, IMP PMID:28378641
- CSF1R: IEP PMID:23702648
- NELL2: severity, IEP PMID:34517527
- FLT1: IAGP from ClinVar PMID:27993330
- NUF2: disease progression, IEP PMID:32226507
- FES (FES proto-oncogene, tyrosine kinase): treatment, IMP PMID:31573955
- SRSF2: severity, IEP PMID:23071587
- ROS1: EXP from CTD PMID:22215748; IAGP from ClinVar; IAGP from ClinVar PMID:27993330
- PRKN: IAGP from ClinVar PMID:10072423
- VAV1: EXP from CTD PMID:27158780
- IMPDH2: EXP from CTD PMID:27602772
- FRZB: severity, HEP PMID:27623992
- MYD88: ameliorates, ISO PMID:30712876 | treatment, ISO PMID:32140881
- LMNB1: EXP from CTD PMID:27602772
- EHF: disease progression, IEP PMID:41320721
- RANGRF: EXP from CTD PMID:27602772
- CXCR4: exacerbates, IEP PMID:19716197; IEP PMID:30103827
- EEF2: exacerbates, IEP PMID:21554491
- STK11: EXP from CTD PMID:24793789; IAGP from ClinVar PMID:27993330
- DOK3: disease progression, ISO PMID:20139980
- TLR4: IAGP from ClinVar PMID:27993330
- MIR127 (microRNA 127): treatment, IMP PMID:27869168
- CALR: treatment, IMP PMID:18245558
- PCBD1: EXP from CTD PMID:27602772
- HOXB7: severity, IEP PMID:22911672
- FUT8: IEP PMID:29228607
- ANAPC2: severity, IEP PMID:12036940
- MSH3: EXP from CTD PMID:21327329
- GNG11: EXP from CTD PMID:24366584
- LOC126806658: IAGP from ClinVar PMID:10192393; IAGP from ClinVar PMID:23265383
- H1-10: ISO from CTD PMID:27602772
- PIGN: EXP from CTD PMID:27602772
- ERP29: EXP from CTD PMID:19381893
- BIRC3: exacerbates, HEP PMID:33098370
- FGF10: IAGP from ClinVar PMID:27993330
- SYT13: severity, IEP PMID:34517527
- CTNNB1: IAGP from ClinVar PMID:10192393
- STK39: EXP from CTD PMID:27602772
- FASN: EXP from CTD PMID:27602772
- AXIN2: disease progression, IAGP PMID:30346805 | susceptibility, IAGP PMID:16820935
- XPO1: exacerbates, HEP PMID:23639940; IEP PMID:33268793
- ERCC6L: exacerbates, HEP PMID:35150321
- MSH2: IAGP PMID:16614121
- DOK1 (docking protein 1): disease progression, ISO PMID:20139980
- TRAF4: IEP PMID:29254206
- FUT2: treatment, IMP PMID:29228607
- ARG1: EXP from CTD PMID:27602772
- MUC5AC (mucin 5AC, oligomeric mucus/gel-forming): IAGP from ClinVar PMID:27993330
- IPO5: EXP from CTD PMID:27602772
- CBX7: IEP PMID:22214847
- JUN: severity, IEP PMID:39972491
- PIK3R1: IEP PMID:26695082
- EMSY: IEP PMID:28824300
- TF (transferrin): EXP from CTD PMID:19381893
- BAP1: EXP from CTD PMID:25231345
- MIR432: IMP PMID:26942465 | disease progression, IEP PMID:26942465
- CHRNA3 (cholinergic receptor nicotinic alpha 3 subunit): IAGP PMID:25233467; IEP PMID:19223495; IEP PMID:24686516 | susceptibility, IAGP PMID:20554942; IAGP PMID:24686516
- AQP4: EXP from CTD PMID:27602772
- XRCC6: EXP from CTD PMID:27602772
- RRM2: EXP from CTD PMID:27602772
- PDCD1: severity, IEP PMID:34517527
- DNMT3B (DNA methyltransferase 3 beta): susceptibility, IAGP PMID:15528220
- TNFSF10: EXP from CTD PMID:24345465
- PABPC4: EXP from CTD PMID:27602772
- PIK3CA: EXP from CTD PMID:22135231; IAGP from ClinVar PMID:17376864; IAGP from ClinVar PMID:19366826; 1 more
- MAPK14: exacerbates, ISO PMID:31969449
- POU6F1 (POU class 6 homeobox 1): disease progression, IEP PMID:35504868
- MAP2K4 (mitogen-activated protein kinase kinase 4): ISO PMID:12231543 | severity, ISO PMID:21896780
- SFN (stratifin): EXP from CTD PMID:19381893
- CCND1: IEP PMID:28824300 | disease progression, IEP PMID:26681199 | treatment, IMP PMID:19355812
- KMT2C: disease progression, IEP PMID:32867667 | onset, IAGP PMID:30821106
- SLC19A1: EXP from CTD PMID:27602772; IAGP from ClinVar PMID:15457444
- MKI67: disease progression, IEP PMID:26942465
- PRAME: IEP PMID:27241212
- RNASEH2A: EXP from CTD PMID:34254728
- MIR31: IEP PMID:27215092 | disease progression, IEP PMID:23946296 | severity, IEP PMID:26657862; IEP PMID:29367106
- STRBP: EXP from CTD PMID:27602772
- APOBEC3B: EXP from CTD PMID:23852168
- NAA10: EXP from CTD PMID:27602772
- MIR20A: IEP PMID:26560875
- TTR: HEP PMID:26943652
- ESCO2: ameliorates, IMP PMID:33573689
- APEX1: EXP from CTD PMID:27602772
- IDH1: IAGP from ClinVar PMID:22160010 | disease progression, IEP PMID:24046070; IEP PMID:29537891
- SHMT1: EXP from CTD PMID:27602772
- SOX30: disease progression, IEP PMID:26330328
- FOXO3: EXP from CTD PMID:19380174
- RUNX1: IEP PMID:28926105
- DOK2: HEP PMID:20139980 | disease progression, ISO PMID:20139980; ISO PMID:30475228 | exacerbates, ISO PMID:24255704
- XRCC5: EXP from CTD PMID:27602772
- SRSF1: severity, IEP PMID:23071587
- JAK2: treatment, IMP PMID:27025877
- ADAMTSL3: IAGP from ClinVar PMID:27993330
- TOMM40 (translocase of outer mitochondrial membrane 40): EXP from CTD PMID:27602772
- TNS1: disease progression, IEP PMID:38696904
- RASA1: EXP from CTD PMID:27158780
- EZH2: disease progression, IEP PMID:24097870
- TIMM8A: ISO from CTD PMID:27602772
- LMNA: EXP from CTD PMID:19381893
- SOS1: EXP from CTD PMID:27158780
- ERBB2 (erb-b2 receptor tyrosine kinase 2): IAGP from ClinVar; IAGP from ClinVar PMID:15753357; IAGP from ClinVar PMID:17311002; 1 more | disease progression, IAGP PMID:26824984
- SFTPC: EXP from CTD PMID:25851810
- SRM: EXP from CTD PMID:27602772
- TERT: susceptibility, IAGP PMID:19955392; IAGP PMID:23738012; IAGP PMID:23908149; 2 more
- PTPRJ: susceptibility, IAGP PMID:19672627
- TIMP3: IEP PMID:23374247
- TK1 (thymidine kinase 1): EXP from CTD PMID:27602772
- RPL36A: EXP from CTD PMID:27602772
- KLF5: EXP from CTD PMID:27158780
- EHMT2: disease progression, IEP PMID:20940408
- CCND2: disease progression, IDA PMID:30308939
- DUSP26: severity, IEP PMID:34517527
- CYP24A1: IDA PMID:24736069 | ameliorates, IEP PMID:25519225; IEP PMID:27793774
- HK2: EXP from CTD PMID:27602772
- HSP90B1: IEP PMID:23374247
- SERPINA3: IEP PMID:8620411
- BHLHE41: IEP PMID:18223678
- HSD17B10: EXP from CTD PMID:19381893
- HELLS: EXP from CTD PMID:27602772
- PTEN: IAGP from ClinVar PMID:27993330
- LECT2: ameliorates, IMP PMID:30453282
- COL10A1: IEP PMID:33324550 | disease progression, HEP PMID:33324550
- NCAPG: EXP from CTD PMID:34419073
- CDK4: IAGP from ClinVar PMID:11756559; IEP PMID:9751261
- EIF2B1: EXP from CTD PMID:27602772
- ANP32A: EXP from CTD PMID:27602772
- GSDMA: IEP PMID:36505798
- RFC4: EXP from CTD PMID:27602772
- GART: EXP from CTD PMID:27602772
- ANXA1: EXP from CTD PMID:19381893
- GPX3: IEP PMID:23374247
- RBM10: IAGP PMID:22980975; IEP PMID:29085465; IMP PMID:30955253
- ADGRG6: IAGP from ClinVar PMID:27993330
- SETD2: ameliorates, IMP PMID:33223508 | exacerbates, IAGP PMID:27687306; ISO PMID:28202515 | severity, IMP PMID:33707235
- UCK2: EXP from CTD PMID:27602772
- H2BC4: EXP from CTD PMID:27602772
- MIR193B: severity, IEP PMID:39972491
- PTPRB: IEP PMID:7981622 | disease progression, IEP PMID:29254206
- KPNA2: EXP from CTD PMID:27602772
- RPL13A: EXP from CTD PMID:27602772
- COL6A5: susceptibility, IAGP PMID:32193401
- MRE11: ISO from CTD PMID:27602772
- MIER3: ameliorates, IDA PMID:35117188
- MSH6: EXP from CTD PMID:21327329
- SRR: EXP from CTD PMID:27602772
- TOP2A: EXP from CTD PMID:27602772 | disease progression, IEP PMID:32201520
- HMGB2: EXP from CTD PMID:24366584
- IQSEC1 (IQ motif and Sec7 domain ArfGEF 1): disease progression, IGI PMID:24902879
- NUCLEOLIN (nucleolin multifunctional protein): EXP from CTD PMID:27602772
- FGFR4: disease progression, IAGP PMID:16061909; IMP PMID:29402970 | exacerbates, IAGP PMID:19296538
- PPAN: EXP from CTD PMID:27602772
- BZW2: EXP from CTD PMID:27602772
- FPR2: IAGP from ClinVar PMID:27993330
- ANXA5: EXP from CTD PMID:19381893
- PLCG1: exacerbates, IEP PMID:33077911
- ZFHX3: ameliorates, IAGP PMID:32653938
- TIMM10: EXP from CTD PMID:27602772
- E2F1: IEP PMID:26695082
- PTPN13: IEP PMID:22245727 | exacerbates, IMP PMID:33536603 | susceptibility, IAGP PMID:19672627
- BRAF: EXP from CTD PMID:22135231; IAGP from ClinVar PMID:12068308; IAGP from ClinVar PMID:14688025; 3 more
- MUC1: IEP PMID:8694545
- SOD2: EXP from CTD PMID:19381893
- ERBB4: disease progression, IAGP PMID:26824984
- ARHGAP44: HEP PMID:28527113
- RPSA: EXP from CTD PMID:27602772
- CDC73: exacerbates, IEP PMID:21692036
- CHD4: HEP PMID:28486105 | ameliorates, IMP PMID:32228507 | susceptibility, IAGP PMID:29667179
- SULT1A1: IAGP PMID:14688021
- GJB2: ISO PMID:16637067
- PTCH1: IAGP from ClinVar PMID:27993330; IMP PMID:33359005
- MAP2K1 (mitogen-activated protein kinase kinase 1): EXP from CTD PMID:22135231; IAGP from ClinVar PMID:26619011; IEP PMID:29254206
- TP53 (tumor protein p53): IAGP from ClinVar PMID:10432928; IAGP from ClinVar PMID:10713666; IAGP from ClinVar PMID:10864200; 13 more
- MYC: EXP from CTD PMID:26656844; IDA PMID:20033209
- CBX5: disease progression, IEP PMID:22900142
- IGF2R: ISO PMID:12503077
- AMPD1: severity, IEP PMID:34517527
- ACSL4: EXP from CTD PMID:27602772
- LINC01287: EXP from CTD PMID:34254728
- RPL27A: EXP from CTD PMID:27602772
- ENO1: EXP from CTD PMID:19381893
- CDH1: ISO PMID:16329148
- HRAS: EXP from CTD PMID:26558449; IAGP from ClinVar PMID:12835555; IAGP from ClinVar PMID:16329078
- EML4: EXP from CTD PMID:22980554
- TRPV1: ISO PMID:27436516
- RPL10A: EXP from CTD PMID:27602772
- TTF1: EXP from CTD PMID:25851810
- IL1R2: disease progression, IEP PMID:31921619 | severity, IEP PMID:29942094
- WRAP53: severity, IEP PMID:28347242
- FKBP11: EXP from CTD PMID:27602772
- PLOD2 (procollagen-lysine,2-oxoglutarate 5-dioxygenase 2): disease progression, IEP PMID:29072684
- MIR21: ISO PMID:27777637 | disease progression, IEP PMID:29892003
- SOX2: EXP from CTD PMID:25184679
- HTR4: IAGP from ClinVar PMID:27993330
- SFXN1: EXP from CTD PMID:27602772
- ALX1: IAGP from ClinVar PMID:27993330
- MAP4K4: IEP PMID:33510968 | ameliorates, IMP PMID:28306189 | exacerbates, HEP PMID:22824148
- EGFR: EXP from CTD PMID:22071784; IAGP from ClinVar; IAGP from ClinVar PMID:15118073; 8 more | disease progression, IAGP PMID:26824984
- ATRX: disease progression, IEP PMID:31374064
- CAPG: EXP from CTD PMID:19381893
- NPM3: EXP from CTD PMID:27602772
- CLPTM1L: EXP from CTD PMID:22675468; IEP PMID:24366883 | ameliorates, IMP PMID:24366883 | susceptibility, IAGP PMID:19955392; IAGP PMID:23738012; IAGP PMID:23908149; 2 more
- SLC15A2: EXP from CTD PMID:27602772
- JUNB: EXP from CTD PMID:24366584
- FOXP2: IAGP from ClinVar PMID:27993330
- NPM1: EXP from CTD PMID:27602772
- CDK12: IAGP from ClinVar
- EIF3E: EXP from CTD PMID:27602772
- GRWD1: EXP from CTD PMID:27602772
- CSRP3: EXP from CTD PMID:27602772
- EEF2K: ameliorates, IEP PMID:30522114
- CREBBP: EXP from CTD PMID:27158780
- MIR944: disease progression, IEP PMID:28964576
- SLC3A2: disease progression, IEP PMID:19171406
- TYMS: EXP from CTD PMID:27602772
- DDR2: EXP from CTD PMID:26206333; IAGP from ClinVar PMID:27993330
- ARHGAP35: EXP from CTD PMID:27158780
- POLR1D: EXP from CTD PMID:27602772

Shown not to apply (2):
- MSH2 : no association, IAGP PMID:16614121
- CLPTM1L : no association, IAGP PMID:24861918

Further genes annotated to more specific terms (9):
- MIR497 (microRNA 497)
- MIR144 (microRNA 144)
- MIR362 (microRNA 362)
- MIR130A (microRNA 130a)
- DNMT1 (DNA methyltransferase 1)
- EGR1 (early growth response 1)
- MIR19A (microRNA 19a)
- GSTP1 (glutathione S-transferase pi 1)
- MIR345 (microRNA 345)
